Relations of Homo sapiens TMEM243 in MSigDB transcription factor motif sets, through Pathway Commons

TMEM243 has its expression controlled by E4F1; FOXA1; HSF1; HSF2; SP1; TCF3.